jejunum
Homo sapiens, Harmonizome dataset TISSUES Curated Tissue Protein Expression Evidence Scores

The section of the small intestine that comprises the first two fifths beyond the duodenum and that is larger, thicker-walled, and more vascular and has more circular folds than the ileum. (BRENDA Tissue and Enzyme Source Ontology, BTO_0000657)

Set type: tissue
Association: protein-tissue associations by integrating evidence from manual literature curation
Measurement: association by literature curation

Genes (10):
- SLC2A5 (solute carrier family 2 member 5)
- MEP1A (meprin A subunit alpha)
- SCN5A (sodium voltage-gated channel alpha subunit 5)
- CACNB2 (calcium voltage-gated channel auxiliary subunit beta 2)
- MYO1A (myosin IA)
- SLC29A1 (solute carrier family 29 member 1 (Augustine blood group))
- AQP10 (aquaporin 10)
- POF1B (POF1B actin binding protein)
- FOLH1 (folate hydrolase 1)
- TACR2 (tachykinin receptor 2)
